xanthine dehydrogenase complex
Bos taurus, Gene Ontology annotations

A homodimeric protein complex having xanthine dehydrogenase activity.

Identifier: GO:0002197
Parent terms: is a oxidoreductase complex
Aspect: cellular component
Evidence codes: IDA direct assay

Genes annotated directly (1):
- XDH (xanthine dehydrogenase): part of, IDA PMID:11005854
